CREB1 (cAMP responsive element binding protein 1) (part 7 of 9)
Homo sapiens, UniBind robust binding sites

Method: ChIP-seq peaks with a well-placed motif match, within 1000 bases of a transcription start site; from most of the collection's experiments

Genes with a site, most supported first, continued:
ENSG00000276685, RNU6-656P, LINC00293, ENSG00000233858, CLXN, SNTG1, LYPLA1, MRPL15, ENSG00000248578, LINC01602, AC068389.2, ENSG00000213881, XRCC6P4, ENSG00000215096, DNAJC5B, CRH, RRS1, RRS1-DT, C8orf34, C8orf34-AS1, LINC01603, ENSG00000287230, MSC-AS1, MSC, AC078906.1,
TERF1, AC009686.1, AC009812.1, CHMP4C, AC011773.1, ENSG00000227753, WWP1, C8orf88, FSBP, INTS8, TP53INP1, CFAP418, CFAP418-AS1, MTERF3, PTDSS1, ENSG00000253468, STK3, AC107909.2, FBXO43, SPAG1, ENSG00000253395, LOC100419977, NACA4P, ODF1, FZD6,
LOC105369147, AC022634.2, ENSG00000248050, AARD, ENPP2, LINC02855, LINC00964, ENSG00000255313, AC100858.4, MYC, MIR1207, RN7SKP206, ENSG00000229140, TMEM71, LOC124900268, LINC02055, TRAPPC9, GPR20, PTP4A3, AC103758.1, ENSG00000289477, LYNX1-SLURP2, LY6S-AS1, LY6L, ZFP41,
ENSG00000264668, MAFA, LOC100310756, MROH6, EEF1D, TIGD5, ZNF623, ENSG00000254973, AC109322.2, MIR7112, VPS28, PPP1R16A, LRRC24, ARHGAP39, GLIS3, ENSG00000228322, PLPP6, PDCD1LG2, GLDC, MAHAC, LURAP1L-AS1, NFIB, BNC2-AS1, CNTLN, SAXO1,
RRAGA, DMRTA1, CHMP5, BAG1, GALT, ENSG00000258728, HINT2, RECK, GLIPR2, CCIN, PAX5, TOMM5, ENSG00000256966, ENSG00000233111, FRMPD1, MYO5BP3, ZNG1E, FXN, ENSG00000285130, TJP2, APBA1, AL162412.1, ENSG00000289159, TRPM3, PCSK5,
RNU4-29P, FRMD3, GKAP1, LOC124900638, NTRK2, AL353743.2, KIF27P2, GOLM1, TUT7, GAS1, DAPK1, SYK, ZNF484, ENSG00000289031, PHF2, AL161729.2, EIF4BP3, HSD17B3-AS1, TBC1D2, LINC01492, SMC2, OR13C2, ABCA1, AL359182.1, TXNDC8,
MIR7702, UGCG, ALAD, RGS3, AL138895.1, TMEM268, CNTRL, AL513122.2, NDUFA8, MORN5, OR1N1, OR1L4, ZBTB26, STRBP, MIR181A2HG, OLFML2A, RABEPK, ANGPTL2, SLC2A8, TOR2A, ST6GALNAC4, EEIG1, AL360268.2, CERCAM, C9orf50,
FNBP1, GPR107, ENSG00000289226, EXOSC2, LOC128092248, FIBCD1, PLPP7, PRRC2B, MIR548AW, VAV2, RXRA, LINC02907, KCNT1, LHX3, EGFL7, AGPAT2, ENSG00000272679, ENSG00000273066, AJM1, ENSG00000148362, ABCA2, LINC02908, NPDC1, DPP7, MIR3621,
MT-ND2, CD99P1, MIR6089, LINC03112, LINC00102, CD99, LOC124900497, MIR651, WWC3, MID1, ARHGAP6, ENSG00000289959, RAI2, SAT1, SAT1-DT, LOC127933115, ENSG00000228933, MAGEB2, XK, PPP1R2C, MAOB, EFHC2, ENSG00000231566, ENSG00000288759, RNU6-707P,
SLC38A5, WDR13, AC231533.1, ENSG00000280116, ENSG00000286181, ENSG00000290184, USP27X-DT, USP27X, NUDT11, AL591212.1, GNL3L, RRAGB, SPIN2B, AL022157.1, ZC3H12B, ZC4H2, EDA, TEX11, PHKA1, XIST, ENSG00000278039, ENSG00000277922, TGIF2LX, CSTF2, TRMT2B,
ARMCX1, ARMCX2, ZCCHC18, TBC1D8B, RBM41, ENSG00000289923, AMOT, LOC124905291, ENSG00000288595, DANT2, DOCK11, IL13RA1, ZCCHC12, LINC01285, SLC25A43, THOC2, CHCHD2P1, STAG2, ENSG00000232412, LOC105373334, ENSG00000235189, BCORL1, RBMX2, ENSG00000274775, ENSG00000290740,
ENSG00000228450, RTL8B, SMIM10L2A, ARHGEF6, ENSG00000291054, ATP11C, LDOC1, SPANXA2-OT1, ENSG00000233467, TMEM185A, MIR105-2, MIR767, MAGEA1, ARHGAP4, DKC1, PRKY, ENSG00000289826, TMSB4Y, ENSG00000290853, PLEKHN1, PERM1, C1QTNF12, UBE2J2, AL139287.1, TMEM278,
MMP23B, CFAP74, GABRD, PRKCZ-DT, FAAP20, SKI, LOC124903824, HES5, AL139246.5, ENSG00000238164, MMEL1, MMEL1-AS1, LINC01345, ENSG00000233304, LINC01777, AJAP1, Z98259.2, CHD5, Z98884.1, TNFRSF9, ENSG00000270330, SLC2A5, MIR34A, PIK3CD-AS1, ENSG00000233268,
PIK3CD-AS2, ENSG00000272078, MASP2, ENSG00000238199, DISP3, FBXO6, ENSG00000276470, TNFRSF1B, MIR7846, LINC02766, AC254633.1, LRRC38, LOC107984918, PDPN, LOC124900446, FHAD1, FBLIM1, ENSG00000270620, SRARP, HSPB7, FAM131C, AL451042.1, ENSG00000237276, NBPF1, LOC107985101,
LOC105376805, ENSG00000280222, ENSG00000225387, PAX7, ENSG00000240490, UBXN10, PLA2G2C, ENSG00000284710, ENSG00000226664, FAM43B, DDOST, AL031005.2, ENSG00000236936, ENSG00000236216, NBPF3, ENSG00000283234, HTR1D, ZNF436-AS1, AL109936.2, TCEA3, ASAP3, MDS2, ENSG00000229239, H3P1, PNRC2,
GRHL3, ENSG00000232298, NIPAL3, AL445648.1, MIR4425, AL050344.1, LDLRAP1, ZPLD2P, CRYBG2, LIN28A, RN7SL679P, ENSG00000229247, ENSG00000235069, AL512408.1, ZDHHC18, NR0B2, ENSG00000172746, TRNP1, FCN3, AHDC1, ENSG00000231468, ENSG00000279443, SNORD99, SNORA44, OPRD1,
TMEM200B, AL357500.1, AL161638.2, AL161638.1, AL137857.1, AL137027.1, FABP3, TINAGL1, ENSG00000229167, ADGRB2, SPOCD1, AL354919.1, AL136115.1, TSSK3, ENSG00000229259, ENSG00000254553, ZBTB8B, NHSL3, FNDC5, TMEM54, ZNF362, AL513327.1, HSPD1P14, HMGB4, CSMD2-AS1,
CSMD2, C1orf94, TMEM35B, ENSG00000284773, CLSPN, TEKT2, LOC100128093, COL8A2, DNALI1, ENSG00000237749, SF3A3, MIR3659, ENSG00000238063, AL354702.2, MYCBP, AL442071.1, BMP8A, HPCAL4, COL9A2, ZFP69, EXO5, ENSG00000238287, ENSG00000287743, SLFNL1, SCMH1,
SCMH1-DT, AC093151.8, FOXO6-AS1, LOC100418723, HIVEP3, GUCA2B, PPIH, AC099795.1, HYI, HYI-AS1, ST3GAL3, ENSG00000236200, B4GALT2, KLF18, DMAP1, RNF220, ENSG00000227857, FAAH, EFCAB14-AS1, ENSG00000290081, FOXE3, FOXD2, TRABD2B, RPL21P25, BEND5,
AGBL4, ELAVL4, LINC02808, DMRTA2, AL049637.2, C1orf185, GAPDHP51, SHISAL2A, ACOT11, FAM151A, TTC22, DHCR24, ENSG00000233203, AC096536.2, PLPP3, DAB1, ENSG00000237352, AC093424.1, CYP2J2, AC099791.4, LINC01739, AL162400.3, ALG6, ENSG00000286429, CACHD1,
PDE4B, IL23R, ENSG00000238139, HNRNPCP9, GNG12, WLS, LINC03102, CASP3P1, NEGR1, AL513166.1, LRRC53, ENSG00000181227, ASB17, AC092813.1, AC092813.2, ST6GALNAC3, AK5, RNA5SP20, NEXN, AC103591.4, PTGFR, AL353651.1, ENSG00000233008, ENSG00000289881, MCOLN2,
COL24A1, LOC100421468, LOC100421465, LINC01140, ENSG00000286758, ENSG00000234518, GBP2, LINC02788, LPCAT2BP, AC104836.1, GFI1, ENSG00000229052, RN7SL692P, RNU6-210P, ENSG00000224093, ABCA4, RPL21P26, SLC44A3, SLC44A3-AS1, DPYD, ENSG00000288810, ENSG00000280040, PLPPR5-AS1, PALMD, CDC14A,
RNU6-965P, OLFM3, VAV3-AS1, VAV3, SARS1, CELSR2, PSRC1, CSF1, ALX3, KCNA3, CHI3L2, C1orf162, RNU6-151P, KRT18P57, KCND3, RHOC, TAFA3, ENSG00000224167, OLFML3, DENND2C, TSPAN2, ENSG00000274468, ENSG00000229101, ENSG00000232185, MIR320B1,
PTGFRN, MIR942, MAN1A2, AL359915.1, LINC01780, HSD3B2, GAPDHP58, ENSG00000226443, PHGDH, ZNF697, ADAM30, AL592494.1, EMBP1, AL592494.2, AC239800.2, RNVU1-26, LINC01145, RNVU1-31, LIX1L-AS1, RBM8A, ENSG00000280778, ENSG00000289565, LIX1L, ENSG00000290578, LOC124904634,
OR13Z1P, LOC128071544, RNVU1-1, RNU1-155P, MTMR11, FALEC, RN7SL473P, GOLPH3L, CTSS, AL391335.1, THEM5, AL450992.2, THEM4, LOC100131107, ENSG00000183586, LCE7A, IVL, LELP1, S100A7, ENSG00000238279, SLC27A3, MIR6737, RAB13, ENSG00000285641, MIR190B,
TDRD10, SHE, CHRNB2, LOC107985206, EFNA3, DPM3, HCN3, PKLR, ASH1L-AS1, AL353807.2, ENSG00000203761, LOC124904686, ARHGEF2-AS2, SEMA4A, ENSG00000288835, IQGAP3, BCAN, ENSG00000272068, BCAN-AS2, CRABP2, MRPL24, ARHGEF11, KIRREL1, CD1D, OR10X1,
SPTA1, MNDA, IFI16, OR10J9P, ENSG00000290105, ENSG00000279430, VANGL2, SLAMF1, CD48, SLAMF7, LY9, NECTIN4, ADAMTS4, FCGR2A, FCRLA, OLFML2B, DDR2, RGS4, RXRG, ALDH9A1, ENSG00000215838, RPS3AP10, LOC112268276, AL596087.3, FMO9P,
ENSG00000234984, MAEL, ILDR2, RPS17P6, POU2F1, ENSG00000272205, AL031726.2, F5, ENSG00000288139, LINC01681, ENSG00000236741, TNFSF4, RABGAP1L-AS1, BRINP2, RALGPS2, ANGPTL1, ENSG00000232750, FAM163A, ENSG00000229407, ENSG00000261831, ENSG00000230124, KIAA1614, KIAA1614-AS1, CACNA1E, AL354953.1,
NCF2, ENSG00000289581, COLGALT2, AL078645.1, LOC100129573, ENSG00000290066, RNU7-183P, HMCN1, ENSG00000223847, BRINP3, BRINP3-DT, LINC01680, RGS1, RPS27AP5, MIR4426, RGS2-AS1, KCNT2, C1orf53, LHX9, PTPRC, ENSG00000236278, AC096631.1, ENSG00000229747, NR5A2, ENSG00000233827,
LINC00862, KIF21B, AL358473.1, AC103925.1, TNNT2, LAD1, AC119427.1, ENSG00000235121, RNPEP, ARL8A, ENSG00000226148, CYB5R1, ENSG00000229652, PRELP, LAX1, LINC00303, REN, GOLT1A, ENSG00000226330, MDM4, CNTN2, ENSG00000225063, MIR135B, LEMD1-DT, BLACAT1,
CDK18, SLC60A1, RHEX, ENSG00000285417, AVPR1B, AVPR1B-DT, AC244034.2, RPL7AP20, IL20, FCMR, AC092810.3, HSD11B1-AS1, TRAF3IP3, LOC124904503, KCNH1, ENSG00000234233, RCOR3, TRAF5, AC105275.2, ENSG00000233626, MIR3122, PACC1, ENSG00000237980, SPATA45, ENSG00000235182,
AL592402.1, AL606537.1, LINC02869, IARS2, MIR194-1, ENSG00000270708, C1orf115, MTARC2, FAM177B, TLR5, LOC124904522, CCDC185, ENSG00000188460, RN7SKP49, ENSG00000236773, LOC101927143, ENSG00000221406, RNU6-1008P, CNIH3, CNIH3-AS2, AC092811.1, ENSG00000234476, ENSG00000289962, AC099066.1, COQ8A,
RPS18P3, JMJD4, SNAP47, WNT9A, IBA57-DT, OBSCN, LOC101927401, RNA5SP18, ENSG00000183929, ENSG00000288862, ENSG00000290037, ACTA1, AL160004.1, GALNT2, PGBD5, LOC124904544, AGT, ENSG00000223393, FAM89A, TRIM67, LOC105373170, AL353052.1, MAP10, AL355472.3, COA6-AS1,
AL161640.1, ENSG00000228044, AL160408.3, LINC02961, ENSG00000286263, AL732292.2, RBM34, ENSG00000289114, AL139161.1, NID1, GPR137B, ENSG00000289628, CHRM3-AS2, FMN2, RGS7, LOC124904601, AL359764.2, AL359764.3, KMO, MAP1LC3C, TUBB8P6, PLD5, ENSG00000224727, LINC02774, ENSG00000279774,
AL590483.1, ENSG00000232059, KIF26B, RNU6-1283P, ENSG00000235021, ZNF695, TRIM58, OR2L2, OR2L3, OR14I1, DIP2C, AL157709.1, LINC00200, ENSG00000229672, AKR1C4, AL355303.1, LOC105376380, ENSG00000242147, RPL32P23, ENSG00000201581, LINC02649, LINC00707, ENSG00000285988, ENSG00000278982, ENSG00000289239,
ITIH5, KIN, ATP5F1C, TAF3, GATA3, CELF2, ECHDC3, PROSER2, PROSER2-AS1, UCMA, ENSG00000227175, MIR4293, NMT2, AIFM1P1, ENSG00000239539, AMD1P1, LINC02643, LOC124902392, PTF1A, ENSG00000228667, RN7SKP241, PRTFDC1, AL512598.1, ENSG00000285859, GPR158,
LINC00836, RNU6-632P, GAD2, ENSG00000289350, ENSG00000236894, ANKRD26, LRRC37A6P, ENSG00000290843, RAB18, AL390866.1, RNA5SP308, ENSG00000232624, ENSG00000290014, LOC124902571, LOC105376478, ENSG00000289898, ENSG00000237797, RPS4XP11, ENSG00000217094, ENSG00000233190, ENSG00000228816, LINC00838, RPL23P11, MIR4683, ENSG00000287528,
EIF3LP3, ZNF37A, ENSG00000283930, LINC00839, ENSG00000259869, RET, LINC02633, ZNF239, ZNF485, CAP1P2, ENSG00000223910, ZNF32, ENSG00000226808, CXCL12, RASSF4, TMEM72-AS1, AL353801.3, ENSG00000236442, ALOX5, MSMB, GPRIN2, ZNF488, ENSG00000254929, ARHGAP22, AC068898.1,
WDFY4, VSTM4, FAM170B-AS1, AL138760.1, TIMM23B-AGAP6, TIMM23B, PARG, AC069547.2, A1CF, MBL2, PCDH15, ENSG00000236993, ENSG00000180221, UBE2D1, BICC1, FAM13C, SLC16A9, CCDC6, ENSG00000254271, LINC00845, TMEM26-AS1, TMEM26, CABCOCO1, ENSG00000289834, AC067751.1,
JMJD1C-AS1, LOC124902439, ATOH7, ACTBP14, ENSG00000235645, COL13A1, MACROH2A2, AIFM2, LRRC20, NODAL, PALD1, ADAMTS14, SGPL1, CDH23, VSIR, ENSG00000231471, ENSG00000279502, SYNPO2L, ENSG00000280238, PLAU, AC018511.5, COMTD1, ZNF503-AS1, ENSG00000233313, ENSG00000272692,
AC010997.5, LRMDA, AC010997.2, ENSG00000233871, AL583852.1, ZMIZ1, ENSG00000259021, SFTPA2, AL512662.2, DPY19L2P5, MAT1A, DYDC2, DYDC1, AL096706.1, NRG3, RNU6-129P, RPL7AP8, RNU1-19P, SNCG, ADIRF, PAPSS2, RNLS, FAS, ACTA2, ENSG00000275693,
AL157394.3, CH25H, IFIT3, IFIT1, SLC16A12, ENSG00000280560, AL391704.1, HTR7, PPP1R3C, ENSG00000221042, ENSG00000105988, CYP26C1, ENSG00000226425, ENSG00000285846, CYP26A1, MYOF, FFAR4, RBP4, AL157396.1, SLC35G1, PLCE1, CYP2C8, ENSG00000234026, ENSG00000235677, RNA5SP324,
SLIT1, UBTD1, HOGA1, ENSG00000249967, CRTAC1, PYROXD2, CNNM1, ABCC2, DNMBP-AS1, SEC31B, SEMA4G, LBX1-AS1, AL133387.1, POLL, DPCD, FGF8, NPM3, AS3MT, INA, NEURL1, NEURL1-AS1, LINC02661, MAPKAPK5P1, RBM20, ENSG00000289954,
ENSG00000233547, ENSG00000234393, VWA2, LOC101927692, ATRNL1, AC016042.1, GFRA1, VAX1, LINC02674, FAM204A, LINC00867, PRDX3, ENSG00000228485, GRK5-AS1, INPP5F, ENSG00000282413, PLPP4, AC063960.2, HTRA1, ENSG00000285955, CUZD1, HMX2, ENSG00000270902, AL160290.1, GPR26,
AL589787.2, ENSG00000279725, FOXI2, AL391869.1, GLRX3, LOC124900609, TCERG1L, AL162274.1, JAKMIP3, DPYSL4, STK32C, CFAP46, ADGRA1, ENSG00000256925, UTF1, MIR202HG, MIR202, FUOM, ECHS1, AL360181.4, PAOX, PGGHG, IFITM1, PKP3, SIGIRR,
ANO9, AC137894.1, LRRC56, AC131934.1, AP006621.4, TALDO1, LINC02688, KRTAP5-5, MIR483, CD81, CD81-AS1, ENSG00000275666, COX6CP18, KCNQ1-AS1, NAP1L4, OSBPL5, AC108448.1, OR7E117P, ENSG00000224555, RDXP1, TRIM68, OR51C1, ENSG00000229093, OR51B3P, OR51B8P,
OR51I2, HBG2, HBE1, OR56B1, OR52N2, ENSG00000289150, CCKBR, CAVIN3, APBB1, HPX, TRIM3, RRP8, ILK, AC091564.2, AC091564.5, DCHS1, OR6A2, PPFIBP2, EIF3F, STK33, RN7SKP50, LOC101928008, ADM, ZBED5, ZBED5-AS1,
LINC02752, ENSG00000255400, ENSG00000254680, RASSF10, ENSG00000254670, AC013762.1, BMAL1, ENSG00000290083, AC021269.3, ENSG00000254583, ENSG00000228901, SPON1, CALCA, MIR6073, SOX6, RN7SL188P, KCNJ11, MYOD1, AC090099.2, LDHC, PTPN5, MRGPRX7P, ENSG00000270607, ENSG00000279266, DBX1,
GAS2, ENSG00000240298, ENSG00000254456, LGR4, LGR4-AS1, LINC02742, AC090791.1, EEF1A1P47, LINC02755, KCNA4, FSHB, ENSG00000254489, ENSG00000281880, ENSG00000285283, ENSG00000227160, WT1, WT1-AS, ENSG00000278822, ENSG00000273677, ENSG00000278045, ENSG00000276530, ENSG00000255207, C11orf91, EHF, CD44,
CD44-DT, SLC1A2-AS2, AC090692.1, LDLRAD3, LRRC4C, AC068205.1, MIR670HG, AC087521.1, LINC02685, ENSG00000255267, LOC100507384, LINC02716, SLC35C1, AC068385.1, LARGE2, LOC124900314, LRP4, ENSG00000271350, ACP2, PSMC3, KBTBD4, NDUFS3, KF459542.1, PTPRJ, MIR3161,
OR4C9P, ENSG00000255111, OR4A15, ENSG00000255499, OR8J1, LINC02735, OR5AK1P, APLNR, SLC43A1, MIR130AHG, CNTF, LOC100422398, FAM111B, ENSG00000289635, FAM111A, FAM111A-DT, LOC100422399, PFPLP, OR5A2, STX3, AP000640.1, MS4A7, LOC101927495, MYRF, MYRF-AS1,
RPS2P37, INCENP, AP002793.1, ASRGL1, AP003306.2, AHNAK, AP001363.2, ROM1, EML3, LRRN4CL, GNG3, SNORD22, SNORD28, LOC124900306, CHRM1, PLAAT2, PLAAT3, MARK2, RCOR2, VEGFB, AP001453.1, CCDC88B, LOC102723878, MIR7155, RPS6KA4,
LINC02724, ENSG00000289058, ENSG00000255200, CDC42EP2, LOC105369344, ENSG00000277599, MIR612, ENSG00000290061, FAM89B, EHBP1L1, ENSG00000289339, CATSPER1, AP006287.2, ENSG00000289560, MRPL11, PELI3, ENSG00000256349, ZDHHC24, CTSF, RBM4, SSH3, POLD4, AP003419.2, PPP1CA, CARNS1,
ENSG00000231793, ACY3, ENPP7P7, UNC93B1, ALDH3B1, NDUFS8, GLTC1, TESMIN, MIR3164, SMIM38, ENSG00000260877, FGF19, ANO1, ENSG00000255539, ACTE1P, ENSG00000254924, OR7E128P, IL18BP, ENSG00000276109, PDE2A, PDE2A-AS1, ARAP1-AS2, ARHGEF17-AS1, DNAJB13, AP003717.1,
LOC100421622, CHRDL2, NPM1P50, OR2AT4, ENSG00000284722, OR2AT1P, TPBGL, AP001922.6, MAP6, AP001189.5, LINC02757, AP003119.3, CLNS1A, NDUFC2, NDUFC2-KCTD14, LINC02728, ENSG00000254747, MIR4300HG, FAM181B, ENSG00000255051, ENSG00000255541, ENSG00000254897, CCDC89, ME3, ENSG00000249489,
LINC02756, FAT3, MTNR1B, ENSG00000279684, GPR83, AP000786.1, ENSG00000213368, MTMR2, MIR1260B, ENSG00000270753, LOC643381, PGR, ENSG00000282728, TRPC6, KIAA1191P2, YAP1-DT, RPS6P17, TMEM123-DT, ENSG00000256035, MMP13, MTCO3P15, ENSG00000254569, CARD16, GRIA4, MSANTD4,
ENSG00000287846, GUCY1A2, ALKBH8, C11orf87, ENSG00000270423, RDX, ARHGAP20, POU2AF1, LOC100132078, BTG4, MIR34C, MIR34B, AP002008.1, LAYN, PPP2R1B, AP001781.1, ENSG00000254450, C11orf52, CRYAB, DIXDC1, LINC02762, NCAM1, TTC12, TTC12-DT, AP003170.3,
ENSG00000256972, AP000465.1, LINC02703, ENSG00000235910, TAGLN, AP000757.2, FXYD2, FXYD6, FXYD6-FXYD2, TMPRSS13, AP001267.4, TMEM25, TTC36-AS1, ENSG00000255239, COX7CP3, CXCR5, RN7SL688P, DRC12, CBL, C1QTNF5, ENSG00000289553, RPS4XP12, ENSG00000289391, AP001977.1, MIR100HG,
BSX, AP001970.1, LOC124900305, SCN3B, ZNF202, ENSG00000290080, OR6M2P, ENSG00000290781, VWA5A, OR8F1P, OR8G5, ENSG00000227737, OR8B4, OR8A2P, OR8Q1P, NRGN, ENSG00000255045, AP000866.6, HEPN1, LOC403312, DCPS, KIRREL3-AS3, LINC02098, ENSG00000289398, FLI1,
KCNJ5, BARX2, ADAMTS8, ENSG00000254842, AP002856.3, AP002856.2, NTM, MIR4697, AP000911.1, ENSG00000254481, ACAD8, THYN1, B3GAT1, B3GAT1-DT, LINC02684, SLC6A12, LINC00942, FBXL14, LINC00940, ENSG00000256837, ENSG00000151067, AC005293.1, ENSG00000246627, FKBP4, AC005841.1,
THCAT155, CRACR2A, ENSG00000283138, CCND2-AS1, ENSG00000290063, FGF23, DYRK4, AC006063.1, KCNA1, AC005906.2, AC006063.4, KCNA5, NTF3, ANO2, CD9, PLEKHG6, VAMP1, IFFO1, LPAR5, ACRBP, PTMS, CD4, P3H3, ENSG00000111671, RPL13P5,
PTPN6, C1R, C1RL, C1RL-AS1, ENSG00000235868, SLC2A14, ENSG00000290484, FOXJ2, C3AR1, ZNF705A, CLEC4D, AICDA, AC006581.2, AC006581.1, ENSG00000256720, CLEC2D, CLECL1P, CD69, CLEC2B, KLRD1, PRB3, RNU7-60P, BCL2L14, LRP6, AC008115.1,
FAM234B, EMP1, LINC01559, GRIN2B, PLBD1, PLBD1-AS1, AC007655.2, ART4, PTPRO, PLCZ1, CAPZA3, EEF1A1P4, ENSG00000256879, LDHB, ENSG00000285854, ABCC9, ST8SIA1, RN7SL38P, ENSG00000278969, LINC02909, IRAG2, KRAS, SSPN-AS1, ENSG00000255968, MRPS35,
ENSG00000256377, FAR2, ENSG00000256159, ENSG00000276058, ENSG00000252204, ENSG00000256465, ENSG00000242314, LINC02406, ABCD2, REDIC1, PDZRN4, AC090630.1, AC006197.2, YAF2, AC079600.3, AC025253.1, PLEKHA8P1, ANO6, MARK3P1, PCED1B, RAPGEF3, AC004466.1, COL2A1, AC074029.3, RND1,
DRC2, RPL32P27, AC125611.3, C1QL4, ENSG00000257954, FAM186B, NCKAP5L, BCDIN3D-AS1, FAIM2, AC008147.1, MIR1293, TMPRSS12, SLC11A2, BIN2, AC068987.3, FIGNL2, ACVRL1, TAMALIN, SMIM41, ENSG00000257137, LINC00592, KRT87P, ENSG00000257830, ENSG00000241146, ENSG00000257808,
ITGB7, MYG1-AS1, SP1, ENSG00000277994, HOTAIR, HOXC8, HOXC6, AC012531.1, HOXC5, MIR615, ZNF385A, AC079313.2, ITGA5, GTSF1, NCKAP1L, AC079310.1, MUCL1, TESPA1, NEUROD4, ENSG00000290754, OR10P1, TMT1B, ITGA7, RDH5, STAT2,
TIMELESS, NXPH4, SHMT2, AC137834.2, MIR616, KIF5A, DTX3, ARHGEF25, ENSG00000287908, AC025165.4, LINC03236, LINC02388, RPL32P26, ENSG00000213352, PPM1H, AVPR1A, ENSG00000279444, C12orf56, MIR548C, MIR548Z, MSRB3, LOC105369187, HMGA2, RAB11AP2, SAXO6,
ENSG00000251301, ENSG00000256678, ENSG00000289595, ENSG00000257336, LRRC10, PTPRB, TSPAN8, AC011601.1, ENSG00000236333, RNU6-1012P, LINC02882, ATXN7L3B, AC025257.1, GLIPR1, ENSG00000257497, BBS10, CSRP2, E2F7, ENSG00000258225, AC128707.1, ENSG00000257191, PPFIA2-AS2, ENSG00000258358, MGAT4C, ENSG00000258128,
KITLG, LOC105369885, AC024909.1, AC010201.3, ENSG00000258290, LINC02404, LINC02391, MTCH2P2, LOC105369908, AC138123.1, NUDT4, ENSG00000257252, PLXNC1-AS1, AC073655.3, AC073655.1, LOC100287148, SNRPF, SNRPF-DT, HAL, ENSG00000257878, AC008149.1, RN7SKP11, AC007513.1, AC007656.2, PAFAH1B2P2,
ANKS1B, AC078916.1, RPS4XP1, GOLGA2P5, ENSG00000290571, ENSG00000257489, SLC17A8, ANO4, SPIC, AC010205.1, RNY1P16, ENSG00000258230, GNPTAB, AC084398.2, RPL9P24, LINC00485, ASCL1, C12orf42, ENSG00000257994, LINC02401, AC025265.3, NFYB, AC089983.2, RPL18AP3, EID3,
ENSG00000258111, ENSG00000289557, SLC41A2, C12orf75-AS1, C12orf75, CASC18, RFX4, ABTB3, PRDM4-AS1, ENSG00000257129, SELPLG, MIR4496, HVCN1, PPP1CC, ENSG00000279925, CCDC63, CUX2, MIR6760, LINC02356, ATXN2, ATXN2-AS, ENSG00000258373, RPL7AP60, OAS3, TBX5,
TBX5-AS1, TBX3-AS1, ENSG00000257407, AC125603.3, TESC, ENSG00000258285, AC073864.1, TAOK3, LINC02423, LINC02440, SRRM4, HSPB8, CIT, AC004263.1, AC003982.1, HNF1A-AS1, LOC124900320, ENSG00000223538, P2RX7, MIR7107, AC084018.1, SETD1B, TIALD, LRRC43, ENSG00000252192,
ENSG00000256044, PITPNM2, MPHOSPH9, MTRFR, ENSG00000278861, ENSG00000286092, DNAH10, AC068790.6, ENSG00000178882, LOC124903045, SCARB1, AC122688.2, ENSG00000280364, LINC02359, LOC100421201, AC006065.3, LINC02824, AC006065.4, AC079949.1, AC079949.2, AC079949.5, LINC02369, LINC02368, AC061709.2, AC130404.2,
LINC02418, ENSG00000256343, ENSG00000279650, ENSG00000222438, ENSG00000279993, AC140118.1, AC073578.2, ENSG00000255704, ENSG00000279023, ENSG00000280150, RNA5SP379, RNU6-327P, LOC107984132, ENSG00000121388, GJB6, ENSG00000279135, AL512484.1, ENSG00000234685, ENSG00000262619, ENSG00000289217, LOC124903134, ENSG00000289332, SPATA13-AS1, C1QTNF9, LOC105370295,
AL391560.2, ENSG00000273628, LINC01053, ATP8A2, LOC105370122, ENSG00000237001, GPR12, ENSG00000223782, AL160035.1, AL136439.1, GSX1, LINC00543, CDX2, ENSG00000122043, ENSG00000232117, ENSG00000279499, ENSG00000289302, ALOX5AP, TEX26, TEX26-AS1, KL, AL139383.1, NBEA, DCLK1, CCNA1,
SERTM1, SUPT20H, TRPC4, ENSG00000287477, LHFPL6, ENSG00000230710, FOXO1, ELF1, ENSG00000229473, ENSG00000215482, DGKH, AKAP11, ENSG00000233259, TNFSF11, ENOX1, CCDC122, LACC1, ENSG00000289852, SERP2, SNORA31B, AL138963.4, ENSG00000235366, AL157369.1, ITM2B, MLNR,
ARL11, ENSG00000176124, ENSG00000275559, ENSG00000276089, RNY1P6, ENSG00000279677, UTP14C, MRPS31P5, PCDH8, ENSG00000237092, ENSG00000288765, AL445288.1, ENSG00000234767, AL160254.1, ENSG00000227969, RNY3P10, ENSG00000289644, SSR1P2, LMO7-AS1, KCTD12, AC001226.1, EDNRB, OBI1-AS1, ENSG00000236277, LINC01038,
AL445255.1, SLITRK1, SLITRK5, MIR4500HG, GPC5, GPC6, AL354811.1, LINC00391, SOX21, SOX21-AS1, ENSG00000289887, DZIP1, AMMECR1LP1, RN7SKP9, GPR18, GPR183, MIR623, ZIC5, ZIC2, NALCN, ENSG00000275502, ENSG00000227248, AL157762.1, LINC00396, ENSG00000279237,
COL4A2, COL4A1, MIR8073, ENSG00000290808, ARHGEF7-AS2, SOX1-OT, SOX1, ENSG00000229520, SPACA7, PROZ, GRTP1, TMEM255B, LINC00452, ENSG00000260910, C13orf46, ENSG00000226158, RNASE6, RNASE3, LOC101929718, NDRG2, AL161668.4, AL161668.1, LINC00641, RPGRIP1, SALL2,
ENSG00000256385, TRAV3, TRAV5, TRAV10, TRAV13-2, TRAV17, TRAV18, TRAV34, TRAV38-1, TRDJ3, TRAJ56, TRAJ52, TRAJ48, TRAJ47, TRAJ35, TRAJ36, TRAJ34, TRAJ33, TRAJ32, TRAJ31, TRAJ22, TRAJ21, TRAJ20, TRAJ19, TRAJ13,
TRAJ12, TRAJ11, TRAJ10, TRAJ8, TRAJ7, TRAJ5, MMP14, ENSG00000258457, ENSG00000259132, C14orf93, RNF212B, HOMEZ, PPP1R3E, EFS, DHRS2, DHRS4, DHRS4-AS1, RNF31, PSME2, ENSG00000259529, REC8, CIDEB, LTB4R, LTB4R2, RIPK3,
ENSG00000257976, AL079343.1, ENSG00000258175, FOXG1, LOC100420424, AL135878.1, PRKD1, ENSG00000287142, COCH, AL355112.1, AL352984.1, RNU6-7, AL161665.2, ENSG00000289111, NPAS3, CFL2, PSMA6, INSM2, AL133304.1, LINC00609, NKX2-1, ENSG00000253563, ENSG00000257520, ENSG00000289903, RNU6-1277P,
SSTR1, CLEC14A, LOC112268136, ENSG00000258636, ENSG00000289436, LRFN5, ENSG00000259137, FSCB, LOC105370473, RPL10L, MDGA2, AL139099.1, RNU6-189P, ENSG00000289531, ENSG00000288855, LOC105370489, AL133485.3, ENSG00000258893, NID2, TXNDC16, GPR137C, BMP4, LOC124903317, MIR4308, LGALS3,
ENSG00000271180, OTX2, LOC124903324, SLC35F4, ENSG00000258563, RPL17P2, LOC101927702, SIX6, ENSG00000258764, ENSG00000258989, ENSG00000288928, HIF1A-AS3, AL390816.1, ENSG00000186369, AL390816.2, PPP2R5E, ENSG00000261242, MTHFD1, PPP1R36, ENSG00000289290, RPPH1-2P, GPX2, MIR4706, AL355076.2, RPL21P8,
AL391261.4, GPHN, PLEK2, VTI1B, ENSG00000271697, ENSG00000258623, ENSG00000270975, AL359317.1, ENSG00000280073, PLEKHD1, CCDC177, LOC646548, ADAM20, TTC9, TTC9-DT, ENSG00000259115, ENSG00000275630, SNORD56B, MIR7843, ENSG00000252839, ENSG00000258376, AC005280.1, AC005280.2, ENSG00000285006, RIOX1,
ACOT2, AC005225.2, LINC02274, SYNDIG1L, LTBP2, AC013451.2, RPS6KL1, BATF, FLVCR2, GPATCH2L, AC016526.4, LRRC74A, LINC02289, ZDHHC22, NGB, TMED8, SAMD15, ADCK1, RNA5SP388, AC008056.1, CEP128, TSHR, ENSG00000284959, AL136040.2, ENSG00000258718,
RNU7-51P, LOC100421611, AL049775.2, FLRT2, FLRT2-AS1, AL359237.1, KCNK10, PTPN21, ENSG00000258752, RN7SKP107, AL161662.1, TTC7B, LINC02833, ITPK1, ENSG00000289541, SERPINA11, SERPINA5, ENSG00000240914, AL133467.2, ENSG00000275033, TUNAR, C14orf132, ENSG00000258793, LOC105370645, LINC02304,
AL158800.1, LINC02325, HHIPL1, EVL, DEGS2, SLC25A29, RN7SL523P, LINC00523, DLK1, ENSG00000275161, ENSG00000276919, RTL1, SNORD113-5, SNORD114-14, SNORD114-16, SNORD114-15, LOC124903420, SNORD114-20, MIR411, MIR323A, MIR758, MIR494, MIR1193, MIR487A, LINC02285,
LOC124903386, LOC124903387, ENSG00000259023, LINC00239, AL137779.1, ENSG00000259161, RN7SL472P, MOK, LINC02323, ENSG00000289862, AL132801.1, ENSG00000270705, AL161669.3, RAP2CP1, ENSG00000259775, ENSG00000270591, AL132712.1, MIR203A, MIR203B, INF2, LOC124903398, AL512356.5, AL928654.2, CRIP1, ENSG00000257341,
IGHJ6, IGHJ3P, IGHJ4, IGHJ5, IGHD2-15, ENSG00000254279, ADAM6, IGHVIII-5-1, IGHV3-6, IGHV3-21, IGHV3-22, IGHV3-41, ENSG00000228966, IGHVIII-47-1, IGHV3-63, IGHV4-80, AC023310.4, GOLGA8IP, CYFIP1, NDN, GABRB3, GABRA5, AC021979.1, GOLGA8M, ENSG00000248334,
GOLGA6L7, APBA2, ENTREP2, ENSG00000259300, ARHGAP11B-DT, ARHGAP11B, LINC02352, LINC03034, CHRNA7, GREM1, GREM1-AS1, LOC105370759, RYR3, RYR3-DT, ENSG00000259287, CHRM5, AC009268.3, KATNBL1, ENSG00000261559, GJD2, GJD2-DT, ACTC1, LOC105370764, ENSG00000259280, AC078909.1,
AC078909.2, ENSG00000259380, SPRED1, ENSG00000175779, THBS1, PAK6-AS1, AC020658.5, SPINT1, SPINT1-AS1, DLL4, ENSG00000259405, LOC105376713, AC020661.4, ENSG00000283133, SPTBN5, LOC105370792, SNAP23, STARD9, ENSG00000260282, RN7SL487P, RNU1-78P, SORD, LOC105370802, SEMA6D, LOC124900354,
FBN1, FBN1-DT, SLC27A2, AHCYP7, TIPE3, AC020891.2, AC020891.1, ENSG00000259712, MYO5C, ONECUT1, LOC101928499, AC018926.1, TCF12, ENSG00000285253, TCF12-DT, RNU6-844P, GCOM1, MYZAP, ENSG00000259285, FAM81A, GCNT3, FOXB1, ENSG00000289162, AC037433.1, ENSG00000273721
